# localization within membrane

Organism: Sus scrofa
Source: Gene Ontology annotations
Aspect: biological process
Further genes annotated only to more specific terms: 337
Evidence codes: IEA electronic annotation

Any process in which a substance or cellular entity, such as a protein complex or organelle, is transported to, and/or maintained in, a specific location within a membrane.

Genes annotated directly (3):
- CDH13 (cadherin 13): involved in, IEA
- SEC16A (SEC16 homolog A, endoplasmic reticulum export factor): involved in, IEA
- RAB13 (RAB13, member RAS oncogene family): involved in, IEA

Identifier: GO:0051668
Synonyms: establishment and maintenance of localization in membrane; establishment and maintenance of position in membrane; localisation within membrane; localization to membrane
Parent terms: is a cellular localization
Child terms with annotated genes: lipoprotein localization to membrane (1); nuclear pore localization (4); membrane raft localization (3); protein localization to membrane (176); establishment of protein localization to membrane (146); vesicle-mediated transport to the plasma membrane (90); receptor diffusion trapping (6); ganglioside GM1 transport to membrane (1)
